Organism: Homo sapiens
Source: miEAA, NPInter mature

microRNAs (47):
hsa-miR-1267, hsa-miR-1283, hsa-miR-1284, hsa-miR-1323, hsa-miR-136-3p, hsa-miR-16-1-3p, hsa-miR-19a-3p, hsa-miR-19b-1-5p, hsa-miR-19b-2-5p, hsa-miR-2052, hsa-miR-2053, hsa-miR-2116-3p, hsa-miR-22-3p, hsa-miR-300, hsa-miR-3161, hsa-miR-3163, hsa-miR-381-3p, hsa-miR-4282, hsa-miR-485-3p, hsa-miR-489-3p, hsa-miR-496, hsa-miR-499a-3p, hsa-miR-513a-3p, hsa-miR-520d-3p, hsa-miR-521,
hsa-miR-524-3p, hsa-miR-548a-5p, hsa-miR-548b-3p, hsa-miR-548c-3p, hsa-miR-548d-3p, hsa-miR-548h-5p, hsa-miR-548i, hsa-miR-548j-5p, hsa-miR-548k, hsa-miR-548l, hsa-miR-548n, hsa-miR-548o-3p, hsa-miR-548t-5p, hsa-miR-548w, hsa-miR-548x-3p, hsa-miR-556-3p, hsa-miR-559, hsa-miR-577, hsa-miR-578, hsa-miR-587, hsa-miR-653-5p, hsa-miR-873-5p

microRNA set: GRIK2
